Organism: Schizosaccharomyces pombe
Source: Gene Ontology annotations
Aspect: biological process
Evidence codes: IBA biological aspect of ancestor

Genes annotated directly (1):
- gef1 (RhoGEF for Cdc42 (Gef1)): involved in, IBA

Further genes annotated to more specific terms (5):
etd1, sid2, mob1, shk1, ppb1

GO term: regulation of actomyosin contractile ring contraction
Any process that modulates the frequency, rate or extent of contraction of the actomyosin ring involved in cytokinesis that takes place as part of a cell cycle.
Identifier: GO:0031991
Synonyms: regulation of actomyosin contractile ring constriction; regulation of contractile ring contraction involved in cell cycle cytokinesis
Parent terms: is a cytokinetic process; is a regulation of cytokinetic process
Regulates: regulates actomyosin contractile ring contraction
Child terms with annotated genes: regulation of mitotic actomyosin contractile ring contraction (6)
